positive regulation of steroid hormone biosynthetic process
Danio rerio, Gene Ontology annotations

Any process that increases the frequency, rate or extent of the chemical reactions and pathways resulting in the formation of steroid hormones,compounds with a 1, 2, cyclopentanoperhydrophenanthrene nucleus that act as hormones.

Identifier: GO:0090031
Parent terms: is a positive regulation of steroid biosynthetic process; is a positive regulation of hormone biosynthetic process; is a regulation of steroid hormone biosynthetic process
Aspect: biological process
Evidence codes: IMP mutant phenotype

Genes annotated directly (1):
- cyp11a1.2 (cytochrome P450 family 11 subfamily A member 1, tandem duplicate 2): acts upstream of or within, IMP PMID:31693487
